# photoreceptor cell fate commitment

Organism: Danio rerio
Source: Gene Ontology annotations
Aspect: biological process
Evidence codes: IMP mutant phenotype

The process in which the developmental fate of a cell becomes restricted such that it will develop into a photoreceptor cell. A photoreceptor cell is a cell that responds to incident electromagnetic radiation. Different classes of photoreceptor have different spectral sensitivities and express different photosensitive pigments.

Genes annotated directly (1):
- gdf6a (growth differentiation factor 6a): acts upstream of or within, IMP PMID:26893342

Further genes annotated to more specific terms (1):
- tbx2b (T-box transcription factor 2b)

Identifier: GO:0046552
Parent terms: is a neuron fate commitment; part of photoreceptor cell differentiation
Child terms with annotated genes: eye photoreceptor cell fate commitment (2); photoreceptor cell fate determination (2); photoreceptor cell fate specification (1)
